# ZFP91 (ZFP91 zinc finger protein, atypical E3 ubiquitin ligase)

Organism: Homo sapiens
Source: ChEA3 tissue library, heart
Content: genes co-expressed with the factor in samples of this tissue

Co-expressed genes (300):
DPP8, MMGT1, KPNA3, PCYT1A, CHIC1, KPNA4, TCAIM, SLAIN2, CCSER2, SYNJ1, FAM120A, KLHDC10, SH3GLB1, KIFBP, SLC25A46, IPO7, KCTD9, LMBRD1, KIF5B, BICRAL, GIT2, RAB30, ZMYND11, MTMR10, TAOK3,
SPIRE1, MTMR6, PABIR1, ABCD3, FBXL3, ERGIC2, SECISBP2L, TMX4, LYRM2, ARL8B, DDHD2, SNX1, APOOL, GNPDA2, RBL2, RCOR3, CHMP3, PPP2R5C, RAB3GAP1, LIG4, CUL4A, RBM18, TOMM70, USP12, PCGF5,
STX7, FAM8A1, BTRC, RNF13, ARL15, FASTKD2, ABRAXAS2, NAA30, OPA1, USP46, STXBP3, KIF16B, IBTK, RFK, ZHX1, PEX13, SETD7, KTN1, AK3, MDFIC, EFCAB14, FBXO3, EXOC8, DCTN4, ZNF41,
RASSF3, PALLD, TMED5, FHIP2A, TAPT1, KIF3A, TSPYL1, IPO8, GPR155, NAPEPLD, NKIRAS1, MSRB3, OSBPL1A, MTFR1, TMEM245, FASTKD5, WWP1, FAABTP, STAM2, ZMPSTE24, USP38, TGOLN2, GSAP, GOLGA1, ATAD1,
UBE4A, CPNE3, RNF11, C6orf89, RASSF9, RABL3, BIVM, STRADB, TEX2, MSANTD4, NEK7, ATG14, REEP5, FCHO2, SH3D19, SOS2, IKZF5, SGCB, ENTPD5, SLC30A9, FEM1C, ARMC1, SAMD8, PJA2, PTER,
SERINC1, PDP1, BCL2L13, PTCD2, ABLIM1, ZYG11B, MTMR9, CLIP4, FBXL17, LYSMD3, GZF1, NR1D2, MMUT, DDX59, SNX19, TRMT13, SYPL1, YIPF6, AKAP11, MAP4, APPL1, CNEP1R1, MFN1, VPS36, SLC25A40,
PSME4, SLC7A6, BAG5, AP5M1, TBK1, SLC49A4, AC013461.1, SMIM13, CAV2, PHF10, QRSL1, RNF146, ZMYM6, EXOC1, RNF19A, TMED10, PIGK, KIAA0232, UPRT, CLDN12, TMEM131, COG5, EIF4E3, CREBL2, PLCL1,
TRAPPC6B, GID4, MIA3, IFNAR1, ZNF25, VLDLR, USP16, TENT2, YTHDC2, SLC22A15, CUL2, RMDN1, RHOQ, SEC22C, PRKAR1A, BRD10, PRMT3, RANBP6, PIK3CA, TRAK2, AR, POLR2M, KATNAL1, LYRM7, YWHAG,
LEPROT, NCEH1, SAP30L, TMEM67, NBN, NDUFS1, BBS2, LMBRD2, CLPX, EFR3A, UFL1, PDE1C, PPP2R3A, SNRNP48, TMEM47, SEPSECS, PLEKHF2, RAB5A, SRRD, ITGAV, MTRF1, PDSS2, YAF2, ZFR, SUPT7L,
PURA, CGGBP1, BLZF1, SLC35F5, NIBAN1, GOLGA4, TPMT, ZFP28, ARL14EP, TNRC6A, TEAD1, CCDC43, NRDC, PPP3CB, OTUD6B, CEP20, NADK2, ARID4A, COX15, ELF1, KLHL31, CLIC5, NMD3, GCFC2, EIF2S1,
UBR3, CEBPZOS, SAR1B, CD58, CLDND1, TRUB1, PTGR3, VEZF1, CDV3, HSPA9, UBE2G2, AGFG1, CTNNA1, INPP4A, MSI2, MED21, GUF1, GIGYF2, NOP9, CAPN7, DNAAF9, ARFGEF2, NHLRC2, ZC3H7A, RAVER2,
ACADSB, WNK1, PARP9, ASNSD1, PPP1R3D, PPFIBP1, DLAT, GPATCH11, ZNF106, TNS1, EPC2, MARCHF6, PCYOX1, DCAF8, NXPE3, PPTC7, VAMP7, C5orf15, CYLD, BTBD1, RIC8B, AGGF1, COG3, VAMP3, EIF5
